# ring1

Organism: Homo sapiens
Source: Harmonizome dataset GeneRIF Biological Term Annotations
Set type: biological term
Association: gene-biological term associations from literature-supported statements describing functions of genes
Measurement: association by literature curation

ring finger protein 1. This gene belongs to the RING finger family, members of which encode proteins characterized by a RING domain, a zinc-binding motif related to the zinc finger domain. The gene product can bind DNA and can act as a transcriptional repressor. It is associated with the multimeric polycomb group protein complex. The gene product interacts with the polycomb group proteins BMI1, EDR1, and CBX4, and colocalizes with these proteins in large nuclear domains. It interacts with the CBX4 protein via its glycine-rich C-terminal domain. The gene maps to the HLA class II region, where it is contiguous with the RING finger genes FABGL and HKE4. [provided by RefSeq, Jul 2008] (NCBI Entrez Gene Database, 6015)

Genes (8):
ARIH2, BMI1, CBX4, CBX8, EZH2, PRC1, PRKN, RING1
